Organism: Xenopus tropicalis
Source: Gene Ontology annotations
Aspect: biological process
Evidence codes: IEA electronic annotation

Genes annotated directly (2):
- gap43: acts upstream of or within, IEA
- socs6 (suppressor of cytokine signaling 6): acts upstream of or within, IEA

Further genes annotated to more specific terms (36):
bap1, bmpr2, celsr2, cgrrf1, cxcl16, dbn1, dbnl, dusp6, fosl1, fto, igfbpl1, kazald1, lamtor1, lamtor2, lats1, lats2, lin7a, lin7b, LOC101731600, LOC101734770, mad2l2, mycbp2, nme6, osgin1, osgin2,
pdzd11, plxna4, rptor, sh3bp4, slit2, stk11, ulk1, ulk2, wfdc1, wwc3, zfyve27

GO term: regulation of growth
Any process that modulates the frequency, rate or extent of the growth of all or part of an organism so that it occurs at its proper speed, either globally or in a specific part of the organism's development.
Identifier: GO:0040008
Parent terms: is a regulation of biological process
Regulates: regulates growth
Child terms with annotated genes: regulation of cell growth (25); negative regulation of growth (9); positive regulation of growth (7); regulation of developmental growth (18)
